Relations of Homo sapiens SLC7A3 in MSigDB transcription factor motif sets, through Pathway Commons

SLC7A3 has its expression controlled by ATF2; BPTF; ESR1; FOXO4; JUN; MECOM; MYC; VDR.